Organism: Homo sapiens
Source: LncTarD

Negatively regulated targets (1):
- SLC17A6-DT (SLC17A6 divergent transcript): Triple-negative breast cancer, interact with protein, cell invasion(+);cell metastasis(+); PMID 32030797

Regulator (lncRNA or gene): GPER1 (G protein-coupled estrogen receptor 1)
